GO0015824 proline transport
Homo sapiens, miEAA, miRWalk GO mature

microRNAs (10):
hsa-let-7b-5p, hsa-miR-124-3p, hsa-miR-192-5p, hsa-miR-196b-5p, hsa-miR-215-5p, hsa-miR-23a-3p, hsa-miR-23b-3p, hsa-miR-335-5p, hsa-miR-484, hsa-miR-615-3p
